Relations of Homo sapiens TRPT1 in curated interaction databases, through Pathway Commons

TRPT1 interacts with APP (BioGRID) [PMID 21832049]; DDX39A (BioGRID) [PMID 32393512]; DYNC1LI1 (IntAct/BioGRID) [PMID 28514442, 33961781]; EEFSEC (BioGRID) [PMID 22939629]; GAPDHS (BioGRID) [PMID 33961781]; GORASP2 (IntAct/BioGRID) [PMID 32296183]; HMGCS1 (BioGRID) [PMID 19953087]; LIN28A (IntAct) [PMID 34816099]; RAF1 (BioGRID) [PMID 36244648]; SERPINA10 (BioGRID) [PMID 33961781]; STRIP1 (IntAct/BioGRID) [PMID 28514442, 33961781]; TEX19 (BioGRID) [PMID 33961781]; TRAF2 (IntAct/BioGRID/HPRD) [PMID 16189514, 32296183]; ZYG11B (IntAct/BioGRID) [PMID 28514442, 33961781].